Organism: Drosophila melanogaster
Source: FlyEnrichr library GO Biological Process 2018
Set type: genes annotated to a Gene Ontology biological process

Genes (27):
Sec6, mira, Sec24CD, Rab3, PIG-Wb, Cdc42, Sec15, Rab10, pyd, Lkb1, Sec5, dop, arm, shi, l(2)gl, Sec23, TM9SF4, Exo84, Rab8, Mer, aPKC, fray, RabX4, Sar1, Ttc7,
PIG-Wa, veli

Gene set: protein localization to cell periphery (GO:1990778)
